microRNA set: Ido2
Species: Mus musculus
Database: miEAA, miRTarBase mature

microRNAs (6):
- mmu-miR-466f-3p
- mmu-miR-466m-3p
- mmu-miR-466o-3p
- mmu-miR-466q
- mmu-miR-467f
- mmu-miR-669c-3p
